Organism: Homo sapiens
Source: Enrichr library Rummagene kinases
Set type: gene sets mined from supplementary tables of open-access papers
Resource: https://rummagene.com/

Genes (15):
ELOC, SETD2, SMARCA2, SMARCA4, SMARCB1, SMARCD2, SORL1, STC2, TET2, TP53, TSC1, TSC2, VEGFB, VHL, WWC1

Set: PMC6361573-CAS-110-617-s002.docx-0-RPS6KA2 RPS6KA2
Study: PMC6361573
